PMC6547541-13059 2019 1713 MOESM2 ESM.xlsx-Clo DN-Unnamed 26
Homo sapiens, Enrichr library Rummagene signatures

Study: PMC6547541
Set type: gene sets mined from supplementary tables of open-access papers
Resource: https://rummagene.com/

Labelled down (157):
UBXN8, ZNF384, OSBPL7, POLR3H, INPPL1, GNPTAB, SHPK, MBTD1, SNRPA, TOMM40, RPS6KB2, NUDT22, RPS2, PTPA, TOMM40L, DDX6, TTLL5, PIGO, TRIM62, TMEM82, PGPEP1, RANBP10, MAPK7, STX5, NME1-NME2,
SLC4A2, MUC3A, RPS6KA4, RNF144A, TRIB2, SLC35E1, OTC, DUS3L, RIPOR1, ZNF362, SRCAP, TMEM63B, NDST1, NEK3, OTUD7B, U2AF2, NET1, PARP10, GAK, SLC25A30, POLR2H, TP53INP1, HAMP, ZFHX3, EDEM2,
NAA10, HNRNPUL1, PMM2, PRCC, RAPGEF1, PTK2B, SLC39A7, NPAS2, NUP85, SCAF1, WIPF2, SPRED2, NOP14, NCAPD2, CCNE1, HM13, TP53I11, MED25, TLNRD1, TICAM1, MMACHC, SNRNP70, ITPKA, IREB2, HIRA,
PBX1, RNPEPL1, ZFAND3, RLIM, SYVN1, RFT1, GSTM5, NOM1, TBC1D13, SH3BP5L, NCOA2, RBPJ, NOL6, MTA2, SAMHD1, SLC2A8, MCAT, KDM2A, DHX34, ZNF598, RPL22L1, PTDSS2, RPL39, TMEM129, SLC31A1,
PDSS2, SMPDL3B, MGLL, TAF1C, POLR2A, POLD1, STOX1, TCERG1, RB1CC1, SEC24B, GFER, RASL11A, SPAG9, MEN1, ZMIZ2, HCFC1, TMEM201, SARS2, WDR13, IRF7, MRTFA, TTLL12, SETMAR, DENND2B, GOLIM4,
MKNK2, MPP7, WDR93, SEMA4B, SCRIB, NME2, ZNF524, SLC25A19, MCCC2, TRIM36, MPV17L, TMEM223, MAGOH, IL17RE, ITPRID2, SEMA4G, ENGASE, GSTM1, MUC3B, SP1, ZBTB16, MBD6, LTBR, GFUS, IRAK1,
PRKDC, TAF8, SPRY1, NME2P1, ORC1, MAPKAPK3, PPP1R16A
